# PMC6424453-pone.0213678.s007.docx-0-MEL1 PRDM16

Organism: Homo sapiens
Source: Enrichr library Rummagene transcription factors
Set type: gene sets mined from supplementary tables of open-access papers
Resource: https://rummagene.com/

Genes (18):
ITGA2, POU5F1B, ITGA9, FERMT1, FERMT3, AKT3, NANOGP1, SOX2, PAK3, FERMT2, ITGB5, NANOG, CAV2, POU5F1, DNMT3B, ITGA6, NANOGP8, CAV1

Study: PMC6424453
